# vitamin A deficiency pathway

Organism: Homo sapiens
Source: Rat Genome Database Pathway Ontology annotations
Evidence codes: EXP inferred from experiment

Genes annotated directly: EXP from SMPDB (37):
- ADH1A (alcohol dehydrogenase 1A (class I), alpha polypeptide)
- ALDH1A1 (aldehyde dehydrogenase 1 family member A1)
- ALDH1A2 (aldehyde dehydrogenase 1 family member A2)
- AWAT1 (acyl-CoA wax alcohol acyltransferase 1)
- BCO1 (beta-carotene oxygenase 1)
- CYP26A1 (cytochrome P450 family 26 subfamily A member 1)
- CYP2A13 (cytochrome P450 family 2 subfamily A member 13)
- CYP2A6 (cytochrome P450 family 2 subfamily A member 6)
- CYP2A7 (cytochrome P450 family 2 subfamily A member 7)
- CYP2B6 (cytochrome P450 family 2 subfamily B member 6)
- CYP3A4 (cytochrome P450 family 3 subfamily A member 4)
- CYP3A43 (cytochrome P450 family 3 subfamily A member 43)
- CYP3A5 (cytochrome P450 family 3 subfamily A member 5)
- CYP3A7 (cytochrome P450 family 3 subfamily A member 7)
- DGAT1 (diacylglycerol O-acyltransferase 1)
- DHRS3 (dehydrogenase/reductase 3)
- DHRS4 (dehydrogenase/reductase 4)
- DHRS9 (dehydrogenase/reductase 9)
- DNAJB11 (DnaJ heat shock protein family (Hsp40) member B11)
- ERP29 (endoplasmic reticulum protein 29)
- HSP90B1 (heat shock protein 90 beta family member 1)
- HSPA5 (heat shock protein family A (Hsp70) member 5)
- HYOU1 (hypoxia up-regulated 1)
- LRAT (lecithin retinol acyltransferase)
- PDIA2 (protein disulfide isomerase family A member 2)
- PDIA4 (protein disulfide isomerase family A member 4)
- PDIA6 (protein disulfide isomerase family A member 6)
- PNPLA4 (patatin like domain 4, phospholipase and triacylglycerol lipase)
- PPIB (peptidylprolyl isomerase B)
- RDH11 (retinol dehydrogenase 11)
- RDH12 (retinol dehydrogenase 12)
- RDH16 (retinol dehydrogenase 16)
- RDH8 (retinol dehydrogenase 8)
- RETSAT (retinol saturase)
- RPE65 (retinoid isomerohydrolase RPE65)
- SDF2L1 (stromal cell derived factor 2 like 1)
- UGT1A1 (UDP glucuronosyltransferase family 1 member A1)

Identifier: PW:0001585
Synonyms: deficiency of vitamin A pathway; hypovitaminosis A pathway
Parent terms: is a avitaminosis pathway
